# EPB41L3

Organism: Homo sapiens
Source: Harmonizome dataset Pathway Commons Protein-Protein Interactions
Set type: interacting protein
Association: protein-protein associations from low-throughput or high-throughput protein-protein interaction data
Measurement: association by data aggregation

erythrocyte membrane protein band 4.1-like 3.  (NCBI Entrez Gene Database, 23136)

Genes (950):
AASDHPPT, ABCF1, ABCF3, ABL1, ABLIM1, ACIN1, ACTB, ACTC1, ACTL6A, ACTR1A, ACTR2, ADNP, AFDN, AFG2A, AGAP3, AHCYL2, AHNAK, AKAP11, AKAP8, ALDOC, ALKBH2, ALYREF, AMOT, AMPD2, ANAPC1,
ANAPC2, ANAPC7, ANKRD17, ANLN, ANXA11, ANXA2, ANXA7, AP1B1, AP2A1, AP2A2, AP2B1, AP3B1, AP3B2, AP3D1, AP3M1, AP3S1, ARAF, ARCN1, ARFIP1, ARGLU1, ARHGAP17, ARHGAP21, ARHGEF1, ARHGEF11, ARHGEF12,
ARHGEF2, ARHGEF6, ARID1A, ARRB1, ARRB2, ASB3, ATAD3A, ATG7, ATXN1L, AURKB, AXIN1, AXIN2, BAD, BAIAP2, BASP1, BAZ1A, BCAS2, BCLAF1, BID, BLTP3B, BOLA2, BRAF, BRD2, BRD4, BRD7,
BRD8, BSN, BTAF1, BTRC, BUB1, BUB1B, BUB3, BZW1, C11orf58, C1orf35, CA4, CADM1, CALM1, CAMK2D, CAMKK1, CAPG, CAPN1, CAPZA1, CARD10, CBL, CCDC6, CCNB1, CCT2, CCT3, CCT4,
CCT5, CCT6A, CCT7, CCT8, CD44, CD59, CDC16, CDC20, CDC23, CDC25C, CDC27, CDC42EP1, CDC5L, CDC73, CDK13, CDK16, CDK17, CDK18, CDK2, CDK3, CDK4, CDK7, CDK9, CDKN2AIP, CENPF,
CEP152, CEP170, CEP170B, CFL1, CHD1L, CHD8, CHEK1, CHERP, CHUK, CKAP5, CLASP1, CLASP2, CLINT1, CLNS1A, CLTA, CLTB, CLTC, CNN3, CNOT1, CNOT10, CNOT12, CNOT3, CNP, CNTN1, CNTNAP2,
COPA, COPB1, COPB2, COPG1, COPG2, COPS5, COX5A, COX5B, COX6A1, COX6B1, COX6C, CPNE1, CPSF2, CPSF3, CPSF7, CRK, CRTC2, CRTC3, CSE1L, CSN2, CSNK1A1L, CSNK2A1, CSNK2A2, CSNK2B, CSTF3,
CTNNA1, CTNND1, CTTN, CUL1, CUL5, CWC15, CWC22, CWC27, CYC1, CYFIP2, CYLD, DCAF1, DCTN2, DDB1, DDX17, DDX19A, DDX19B, DDX24, DDX39A, DDX39B, DDX3X, DDX41, DDX42, DDX47, DDX5,
DDX6, DENND1A, DENND4A, DENND4C, DEPDC7, DGKE, DGKZ, DHX15, DIAPH1, DIDO1, DIRAS2, DKC1, DMAP1, DMTN, DMWD, DNAJA1, DNAJC9, DNM1L, DNM2, DOCK11, DOCK5, DOCK8, DPY30, DPYSL2, DRG1,
DSP, DTYMK, DYNC1H1, DYNC1LI1, DYNC1LI2, DYNLL1, DYNLL2, ECT2, EDC3, EDC4, EEF1A1, EEF1A2, EFTUD2, EHD1, EHD4, EHMT1, EIF2AK4, EIF2B2, EIF2B4, EIF2D, EIF2S3, EIF3B, EIF3G, EIF3I, EIF4A1,
EIF4A2, EIF4A3, EIF4B, EIF4E2, EIF4G2, EIF5B, ELAVL1, ELF2, ELP1, ENAH, ENY2, EPB41L1, EPB41L2, EPPK1, EPS8L2, ERAL1, ERCC1, ERCC6L, ERH, ETF1, ETV6, EWSR1, EXO1, EXOC2, EXOC4,
EXOC5, EXOC7, EXOSC10, FAF1, FANCD2, FANCI, FARSB, FASN, FBN2, FBXO6, FBXW11, FEN1, FERMT1, FHOD1, FLNA, FOXO3, FRAT1, FRAT2, FTO, FUS, FYN, GAPDH, GAPVD1, GARRE1, GATAD2A,
GCN1, GEMIN4, GEMIN6, GFAP, GFM1, GFM2, GID8, GIGYF1, GIGYF2, GMPS, GNAO1, GNAS, GNAZ, GNB1, GNB2, GNB3, GNPAT, GOLGB1, GPATCH4, GPATCH8, GPHN, GPM6A, GPN3, GPS2, GRIP1,
GSDME, GSK3B, GSKIP, GSN, GTF2I, GTF3C2, GTF3C5, GTPBP1, GULP1, GYS1, H1-1, H1-10, H1-2, H2AC21, H2AX, HAUS7, HBS1L, HCFC1, HDAC1, HDAC2, HDAC4, HDAC5, HDAC7, HDLBP, HELLS,
HGS, HIC2, HIP1R, HIRA, HLTF, HNRNPA1, HNRNPA2B1, HNRNPC, HNRNPD, HNRNPF, HNRNPH1, HNRNPK, HNRNPM, HNRNPU, HOXB9, HOXC9, HSP90AA1, HSP90AB1, HSP90B1, HSPA12A, HSPA1B, HSPA1L, HSPA5, HSPA6, HSPA8,
HSPB1, HSPD1, HTATSF1, HTT, HUWE1, IGF2BP1, IGSF21, ILF2, INTS1, INTS3, INTS6, INTS8, IPO5, IPO7, IPO9, IQGAP1, IRS2, IRS4, ITPK1, KANK1, KANSL1, KDM1A, KHDRBS1, KIAA0930, KIAA1671,
KIF11, KIF1B, KIF1C, KIF21A, KIF2C, KIF4A, KLC2, KLC4, KNL1, KPNA2, KPNB1, KSR1, LANCL1, LARP1, LARP7, LAS1L, LENG9, LEO1, LIMA1, LIMS1, LMNA, LMO7, LRP11, LRRC1, LRRC40,
LRWD1, LUZP1, LYAR, MACF1, MAD1L1, MAGEE2, MAGOH, MAP2K1, MAP2K2, MAP2K4, MAP2K7, MAP3K1, MAP3K14, MAP3K2, MAP3K7, MAP7, MAPK1, MARK1, MARK2, MARK3, MAST2, MATR3, MBIP, MDN1, MED12,
MED12L, MED16, MED4, MELK, MEPCE, MICU1, MLLT3, MOB1A, MPP2, MRE11, MRPL15, MRPL41, MRPL44, MRPL58, MRPL9, MRPS11, MRPS16, MRPS21, MRPS31, MSH2, MSH6, MTA2, MTA3, MTMR12, MTREX,
MVP, MYBBP1A, MYH9, MYL6, MYO15B, MYO1C, MYOCD, NACC1, NADK, NAF1, NAT10, NAV1, NBN, NCAPD2, NCAPH, NCKAP1, NCKIPSD, NCOR1, NDC80, NDUFA13, NDUFA9, NDUFB10, NDUFB9, NDUFS1, NDUFS3,
NDUFS5, NDUFV1, NEGR1, NELFA, NELFB, NF1, NFKB2, NIBAN2, NIPBL, NOLC1, NONO, NOP10, NOP56, NPM1, NPTN, NR3C1, NRDC, NRG1, NSF, NSUN2, NSUN5, NTM, NUCLEOLIN, NUDC, NUDT21,
NUF2, NUMA1, NUP107, NUP155, NUP188, NUP93, OPCML, ORC2, ORC3, OXSR1, PABPC1, PAK4, PAK5, PARK7, PARP1, PARP8, PARVA, PARVB, PAXIP1, PCBP1, PCBP2, PCNT, PDCD2L, PDE4D, PDLIM7,
PELO, PEX5, PFKFB2, PFKM, PFKP, PHGDH, PHKA2, PHLDB2, PI4KB, PICALM, PIK3C2A, PIN1, PIP4K2A, PIP4K2B, PIP4K2C, PKM, PKN2, PKP2, PLA2G12A, PLA2G2A, PLEC, PLEKHA5, PLEKHA7, PLK1, PLP1,
PLRG1, PLS3, PNN, POLD1, POLR1A, POLR1C, POLR2E, POLR2G, POLR3D, POLR3E, PPFIA1, PPFIBP1, PPIA, PPM1A, PPM1B, PPM1D, PPM1G, PPM1H, PPP1CA, PPP1R12A, PPP1R2, PPP2R1A, PPP2R2C, PPP2R2D, PPP2R5D,
PRCC, PRKDC, PRMT5, PRNP, PRP4K, PRPF19, PRPF3, PRPF31, PRPF6, PRPF8, PRUNE1, PSEN1, PSMC1, PSMC2, PSMC3, PSMC4, PSMC5, PSMC6, PSMD1, PSMD11, PSMD12, PSMD13, PSMD2, PSMD3, PSME3IP1,
PSTPIP2, PTBP1, PTBP2, PTBP3, PTPN13, PTPN14, PUM1, R3HDM1, R3HDM2, RAB11FIP1, RAB11FIP2, RAB11FIP5, RAC1, RACGAP1, RAD18, RAD50, RAD54L2, RAF1, RALGPS2, RALY, RANBP2, RANBP9, RANGAP1, RAPGEF6, RASAL2,
RAVER1, RBBP4, RBBP5, RBBP7, RBFA, RBM10, RBM17, RBM39, RBM4, RBM45, RBM7, RBMX, RCOR1, REEP4, RFC2, RFC3, RFC4, RFC5, RFX1, RFX5, RICTOR, RIF1, RNF130, RNF138, RNF17,
RNF32-DT, RNH1, RNPS1, ROCK2, RPA1, RPL11, RPL12, RPL13, RPL18, RPL19, RPL21, RPL22, RPL24, RPL26, RPL30, RPL31, RPL35, RPL35A, RPL36, RPL4, RPL7, RPL7A, RPLP0, RPLP1, RPLP2,
RPS13, RPS15, RPS17, RPS19, RPS3, RPS3A, RPS4X, RPS6KA4, RPS6KB2, RRBP1, RTCB, RTKN, RUVBL1, RUVBL2, RXRB, S100A9, SACK1B, SAG, SAMD4A, SAMD4B, SAP18, SART1, SCAF8, SCML1, SCOC,
SCRIB, SCYL2, SDE2, SEC23A, SEC24C, SEH1L, SENP3, SEPTIN7, SEPTIN9, SETD1A, SETX, SF3A1, SF3A2, SF3A3, SF3B1, SF3B2, SF3B3, SFI1, SFPQ, SH3PXD2A, SH3RF1, SH3RF3, SHC1, SHKBP1, SHROOM3,
SIN3A, SIPA1L3, SIRPA, SIRT7, SLC25A12, SLC5A3, SLC6A1, SLX1B, SLX4, SMARCA5, SMARCAD1, SMARCB1, SMARCC1, SMARCC2, SMARCD1, SMARCE1, SMC1A, SMC2, SMC3, SMC4, SMCHD1, SMN2, SMURF1, SMYD2, SNAP25,
SNAPC4, SNRNP200, SNRNP40, SNRNP70, SNRPA, SNRPA1, SNRPB, SNRPD1, SNRPD2, SNRPD3, SNRPE, SNW1, SNX12, SNX2, SORBS1, SORBS2, SPEN, SPIN1, SPIN3, SPTA1, SPTAN1, SPTB, SPTBN1, SRC, SREK1,
SRGAP2, SRP54, SRP68, SRP72, SRPK2, SRRM1, SRRM2, SRSF1, SRSF4, SRSF7, SSUH2, STAB1, STAG2, STAM, STAT1, STAT3, STK24, STK3, STK38, STX1A, STX1B, STXBP1, SUGT1, SUMO1, SUPT16H,
SYMPK, SYP, SYT2, TAB1, TAF15, TAF2, TAF5L, TANC2, TARDBP, TBC1D1, TBC1D22A, TBC1D22B, TBC1D4, TBC1D5, TBL1XR1, TCOF1, TCP1, THAP1, THRAP3, THY1, TIAL1, TK1, TLN1, TLN2, TMOD3,
TMPO, TNFAIP2, TNPO1, TP53BP2, TPD52L1, TPP1, TPR, TPX2, TRAP1, TRIM21, TRIM28, TRIM32, TRIP13, TRMT1L, TRRAP, TRUB1, TSC2, TSG101, TTC28, TTLL12, TUBA1C, TUBA3C, TUBA4A, TUBB, TUBB2A,
TUBB3, TUBB4B, TUBG1, TUBGCP2, TUBGCP3, TUBGCP4, TWF1, U2AF1, U2AF2, U2SURP, UBA5, UBB, UBC, UBE2M, UBE2N, UBE2O, UBE2S, UBL4A, UBN1, UBR5, UCHL5, UMPS, UNC13A, UNC45A, UPF1,
UPF2, UQCRC1, UQCRC2, UQCRH, USO1, USP10, USP24, USP39, USP54, USP8, VANGL1, VCP, VDAC1, VDAC2, VDAC3, VIM, VIPAS39, VPS33A, VPS33B, VPS35, VPS36, VPS51, WDR18, WDR26, WDR33,
WDR77, WEE1, WNK1, WRNIP1, WWC1, XPO5, XRCC6, XRN2, YBX1, YEATS4, YLPM1, YWHAB, YWHAE, YWHAG, YWHAH, YWHAQ, YWHAZ, ZBTB7C, ZC3H18, ZC3HC1, ZCCHC8, ZFP36L2, ZNF282, ZNF638, ZRANB2

Link: http://www.ncbi.nlm.nih.gov/gene/23136
